# morphine

Organism: Rattus norvegicus
Source: DrugCentral

Targets (9):
- Drd1 (dopamine receptor D1): pIC50 8.27; gpcr
- Drd2 (dopamine receptor D2): pIC50 8.27; gpcr
- Drd3 (dopamine receptor D3): pIC50 8.27; gpcr
- Drd4 (dopamine receptor D4): pIC50 8.27; gpcr
- Drd5 (dopamine receptor D5): pIC50 8.27; gpcr
- Oprd1 (opioid receptor, delta 1): pKi 8.74; gpcr
- Oprk1 (opioid receptor, kappa 1): pKi 7.57; gpcr
- Oprm1 (opioid receptor, mu 1): pKi 9.11; gpcr
- Sigmar1 (sigma non-opioid intracellular receptor 1): pKi 8.22; gpcr
